# protein destabilization

Organism: Homo sapiens
Source: Harmonizome dataset GO Biological Process Annotations 2025
Set type: biological process
Association: gene-biological process associations from curated gene annotations
Measurement: association by literature curation

Any process that decreases the stability of a protein, making it more vulnerable to degradative processes or aggregation. (Gene Ontology, GO_0031648)

Genes (43):
- MDM2 (MDM2 proto-oncogene)
- CCDC88C (coiled-coil and HOOK domain protein 88C)
- CDKN2A (cyclin dependent kinase inhibitor 2A)
- EP300 (EP300 lysine acetyltransferase)
- XBP1 (X-box binding protein 1)
- CTSH (cathepsin H)
- KDM8 (lysine demethylase 8 (putative))
- IAPP (islet amyloid polypeptide)
- NR1D1 (nuclear receptor subfamily 1 group D member 1)
- GSN (gelsolin)
- PRKN (parkin RBR E3 ubiquitin protein ligase)
- SERF2 (small EDRK-rich factor 2)
- RNF139 (ring finger protein 139)
- CREBBP (CREB binding lysine acetyltransferase)
- GGA3 (golgi associated, gamma adaptin ear containing, ARF binding protein 3)
- CDC73 (cell division cycle 73)
- RAD23A (RAD23 nucleotide excision repair protein A)
- MUL1 (mitochondrial E3 ubiquitin protein ligase 1)
- UTP25 (UTP25 small subunit processome component)
- IRGM (immunity related GTPase M)
- FBXL3 (F-box and leucine rich repeat protein 3)
- DAZAP2 (DAZ associated protein 2)
- SIRT6 (sirtuin 6)
- BTRC (beta-transducin repeat containing E3 ubiquitin protein ligase)
- PLK1 (polo like kinase 1)
- ISOC2 (isochorismatase domain containing 2)
- PYHIN1 (pyrin and HIN domain family member 1)
- SNCA (synuclein alpha)
- DERL1 (derlin 1)
- CAPN3 (calpain 3)
- SLC6A4 (solute carrier family 6 member 4)
- CUL3 (cullin 3)
- SENP2 (SUMO specific peptidase 2)
- TRIM21 (tripartite motif containing 21)
- MTMR1 (myotubularin related protein 1)
- SIRT1 (sirtuin 1)
- KLF1 (KLF transcription factor 1)
- FBXW11 (F-box and WD repeat domain containing 11)
- MTOR (mechanistic target of rapamycin kinase)
- SERF1A (small EDRK-rich factor 1A)
- PRNP (prion protein (Kanno blood group))
- SOX17 (SRY-box transcription factor 17)
- PEX2 (peroxisomal biogenesis factor 2)

Link: http://amigo.geneontology.org/amigo/term/GO:0031648
